GO term: positive regulation of eosinophil degranulation
Species: Mus musculus
Database: Gene Ontology annotations
Description: Any process that activates or increases the frequency, rate or extent of eosinophil degranulation.
Identifier: GO:0043311
Synonyms: positive regulation of eosinophil granule exocytosis; up regulation of eosinophil degranulation; up-regulation of eosinophil degranulation; upregulation of eosinophil degranulation
Parent terms: is a positive regulation of myeloid leukocyte mediated immunity; is a positive regulation of leukocyte degranulation; is a regulation of eosinophil degranulation; is a positive regulation of immune response
Regulates: positively regulates eosinophil degranulation
Aspect: biological process
Evidence codes: IEA electronic annotation; ISO sequence orthology

Genes annotated directly (2):
- F2rl1 (F2R like trypsin receptor 1): involved in, IEA; ISO
- Stx4a (syntaxin 4A (placental)): involved in, IEA; ISO
